centriolar subdistal appendage (GO:0120103)
Mus musculus, miEAA, GO Annotations indirect mature

microRNAs (7):
- mmu-miR-135a-5p
- mmu-miR-135b-5p
- mmu-miR-136-5p
- mmu-miR-24-3p
- mmu-miR-3065-5p
- mmu-miR-340-5p
- mmu-miR-7b-5p
